Hepatic failure
Homo sapiens, Human Phenotype Ontology gene annotations

Identifier: HP:0001399
Synonyms: Hepatic insufficiency; Liver failure
Parent terms: is a Decreased liver function
Child terms with annotated genes: Acute hepatic failure (34); Fatal liver failure in infancy (4); Chronic hepatic failure (14)

Genes with this phenotype in their diseases (141):
- ABCD3 (ATP binding cassette subfamily D member 3): congenital bile acid synthesis defect 5 (OMIM:616278, 1/1)
- ACAD9 (acyl-CoA dehydrogenase family member 9): acyl-CoA dehydrogenase 9 deficiency (OMIM:611126)
- ACD (ACD shelterin complex subunit and telomerase recruitment factor): Dyskeratosis congenita (ORPHA:1775, occasional)
- ACTG2 (actin gamma 2, smooth muscle): Megacystis-Microcolon-Intestinal Hypoperistalsis Syndrome 5 (OMIM:619431, 1/2)
- ACVRL1 (activin A receptor like type 1): Hereditary hemorrhagic telangiectasia (ORPHA:774, occasional)
- AKR1D1 (aldo-keto reductase family 1 member D1): Congenital bile acid synthesis defect type 2 (ORPHA:79303, frequent); congenital bile acid synthesis defect 2 (OMIM:235555)
- ALMS1 (ALMS1 centrosome and basal body associated protein): Alström syndrome (ORPHA:64, occasional)
- AMACR (alpha-methylacyl-CoA racemase): congenital bile acid synthesis defect 4 (OMIM:214950)
- APOA1 (apolipoprotein A1): (OMIM:620657, 1/1)
- APTX (aprataxin): coenzyme Q10 deficiency, primary, 1 (OMIM:607426)
- ASAH1 (N-acylsphingosine amidohydrolase 1): Farber disease (ORPHA:333, very rare)
- ASL (argininosuccinate lyase): Argininosuccinic aciduria (ORPHA:23, occasional)
- ATP7B (ATPase copper transporting beta): Wilson disease (OMIM:277900, 4/4)
- ATRX (ATRX chromatin remodeler): Neuroendocrine tumor of stomach (ORPHA:100075, very rare)
- BAAT (bile acid-CoA:amino acid N-acyltransferase): bile acid conjugation defect 1 (OMIM:619232, 1/7)
- BTNL2 (butyrophilin like 2): Sarcoidosis (ORPHA:797, occasional)
- CILK1 (ciliogenesis associated kinase 1): Cranioectodermal dysplasia 6 (OMIM:621337, 1/5)
- CLDN1 (claudin 1): neonatal ichthyosis-sclerosing cholangitis syndrome (OMIM:607626, 1/4)
- COG4 (component of oligomeric golgi complex 4): COG4-congenital disorder of glycosylation (OMIM:613489, occasional)
- COQ2 (coenzyme Q2, polyprenyltransferase): coenzyme Q10 deficiency, primary, 1 (OMIM:607426)
- COX16 (cytochrome c oxidase assembly factor COX16): mitochondrial complex IV deficiency, nuclear type 22 (OMIM:619355, 1/2)
- CPT1A (carnitine palmitoyltransferase 1A): Carnitine palmitoyl transferase 1A deficiency (ORPHA:156, very frequent)
- CPT2 (carnitine palmitoyltransferase 2): Carnitine palmitoyl transferase II deficiency, severe infantile form (ORPHA:228305, occasional); Carnitine palmitoyl transferase II deficiency, neonatal form (ORPHA:228308, frequent)
- CTC1 (CST telomere replication complex component 1): Dyskeratosis congenita (ORPHA:1775, occasional)
- CYP7B1 (cytochrome P450 family 7 subfamily B member 1): Congenital bile acid synthesis defect type 3 (ORPHA:79302, frequent); congenital bile acid synthesis defect 3 (OMIM:613812, 1/1)
- DCDC2 (doublecortin domain containing 2): isolated neonatal sclerosing cholangitis (OMIM:617394, 4/4)
- DEF6 (DEF6 guanine nucleotide exchange factor): immunodeficiency 87 and autoimmunity (OMIM:619573, 1/3)
- DGUOK (deoxyguanosine kinase): mitochondrial DNA depletion syndrome 3 (hepatocerebral type) (OMIM:251880, 19/19)
- DKC1 (dyskerin pseudouridine synthase 1): Dyskeratosis congenita (ORPHA:1775, occasional)
- DLD (dihydrolipoamide dehydrogenase): Pyruvate dehydrogenase E3 deficiency (ORPHA:2394, occasional)
- ENG (endoglin): Hereditary hemorrhagic telangiectasia (ORPHA:774, occasional)
- EPM2A (EPM2A glucan phosphatase, laforin): Lafora disease (ORPHA:501, occasional); myoclonic epilepsy of Lafora 1 (OMIM:254780)
- F13A1 (coagulation factor XIII A chain): Congenital factor XIII deficiency (ORPHA:331, very rare)
- F13B (coagulation factor XIII B chain): Congenital factor XIII deficiency (ORPHA:331, very rare)
- F8 (coagulation factor VIII): X-Linked Thrombophilia due to Factor VIII Defect (OMIM:301071, 1/1)
- FAH (fumarylacetoacetate hydrolase): tyrosinemia type I (OMIM:276700, 18/18)
- FECH (ferrochelatase): protoporphyria, erythropoietic, 1 (OMIM:177000)
- FH (fumarate hydratase): fumaric aciduria (OMIM:606812, 2/2)
- FOCAD (focadhesin): liver disease, severe congenital (OMIM:619991, 6/14)
- GALT (galactose-1-phosphate uridylyltransferase): Classic galactosemia (ORPHA:79239, frequent)
- GBA1 (glucosylceramidase beta 1): Gaucher disease perinatal lethal (OMIM:608013); Gaucher disease type 1 (ORPHA:77259, very rare)
- GBE1 (1,4-alpha-glucan branching enzyme 1): glycogen storage disease due to glycogen branching enzyme deficiency (OMIM:232500)
- GDF2 (growth differentiation factor 2): Hereditary hemorrhagic telangiectasia (ORPHA:774, occasional)
- GFM1 (G elongation factor mitochondrial 1): Hepatoencephalopathy due to combined oxidative phosphorylation defect type 1 (ORPHA:137681, frequent)
- H4C3 (H4 clustered histone 3): Tessadori-van Haaften neurodevelopmental syndrome 1 (OMIM:619758, 1/3)
- HLA-B (major histocompatibility complex, class I, B): Giant cell arteritis (ORPHA:397, occasional)
- HLA-DRB1 (major histocompatibility complex, class II, DR beta 1): Giant cell arteritis (ORPHA:397, occasional); Sarcoidosis (ORPHA:797, occasional)
- HSD3B7 (hydroxy-delta-5-steroid dehydrogenase, 3 beta- and steroid delta-isomerase 7): congenital bile acid synthesis defect 1 (OMIM:607765)
- IARS1 (isoleucyl-tRNA synthetase 1): Growth delay-intellectual disability-hepatopathy syndrome (ORPHA:541423, occasional)
- IARS2 (isoleucyl-tRNA synthetase 2, mitochondrial): Leigh syndrome (ORPHA:506, occasional)
- IFT122 (intraflagellar transport 122): cranioectodermal dysplasia 1 (OMIM:218330)
- IFT172 (intraflagellar transport 172): short-rib thoracic dysplasia 10 with or without polydactyly (OMIM:615630)
- IL12A (interleukin 12A): Primary biliary cholangitis (ORPHA:186, frequent)
- IL12RB1 (interleukin 12 receptor subunit beta 1): Primary biliary cholangitis (ORPHA:186, frequent)
- IL18BP (interleukin 18 binding protein): hepatitis, fulminant viral, susceptibility to (OMIM:618549, 1/1)
- IL21R (interleukin 21 receptor): cryptosporidiosis-chronic cholangitis-liver disease syndrome (OMIM:615207, 1/4)
- IL27RA (interleukin 27 receptor subunit alpha): Immunodeficiency 134 (Epstein-Barr virus-specific) (OMIM:621405, 1/1)
- IRF5 (interferon regulatory factor 5): Primary biliary cholangitis (ORPHA:186, frequent)
- JAG1 (jagged canonical Notch ligand 1): Alagille syndrome due to a JAG1 point mutation (OMIM:118450, 38/174)
- LIPA (lipase A, lysosomal acid type): lysosomal acid lipase deficiency (OMIM:278000, 1/1); Wolman disease (ORPHA:75233, very frequent); Cholesteryl ester storage disease (ORPHA:75234, frequent)
- MAP2K1 (mitogen-activated protein kinase kinase 1): Langerhans cell histiocytosis (ORPHA:389, very rare)
- MARS1 (methionyl-tRNA synthetase 1): severe early-onset pulmonary alveolar proteinosis due to MARS deficiency (OMIM:615486, 1/1)
- MED12 (mediator complex subunit 12): cholestasis-pigmentary retinopathy-cleft palate syndrome (OMIM:301068, 1/4)
- MMEL1 (membrane metalloendopeptidase like 1): Primary biliary cholangitis (ORPHA:186, frequent)
- MPI (mannose phosphate isomerase): MPI-congenital disorder of glycosylation (OMIM:602579)
- MPV17 (mitochondrial inner membrane protein MPV17): mitochondrial DNA depletion syndrome 6 (hepatocerebral type) (OMIM:256810, 34/44)
- MRM2 (mitochondrial rRNA methyltransferase 2): mitochondrial DNA depletion syndrome 17 (OMIM:618567, 1/1)
- MRPS7 (mitochondrial ribosomal protein S7): combined oxidative phosphorylation deficiency 34 (OMIM:617872, 1/2)
- MT-ATP6 (mitochondrially encoded ATP synthase 6): Mitochondrial DNA-associated Leigh syndrome (ORPHA:255210, occasional)
- MT-ND1 (mitochondrially encoded NADH dehydrogenase 1): Mitochondrial DNA-associated Leigh syndrome (ORPHA:255210, occasional)
- MT-ND2 (mitochondrially encoded NADH dehydrogenase 2): Mitochondrial DNA-associated Leigh syndrome (ORPHA:255210, occasional)
- MT-ND3 (mitochondrially encoded NADH dehydrogenase 3): Mitochondrial DNA-associated Leigh syndrome (ORPHA:255210, occasional)
- MT-ND4 (mitochondrially encoded NADH dehydrogenase 4): Mitochondrial DNA-associated Leigh syndrome (ORPHA:255210, occasional)
- MT-ND5 (mitochondrially encoded NADH dehydrogenase 5): Mitochondrial DNA-associated Leigh syndrome (ORPHA:255210, occasional)
- MT-ND6 (mitochondrially encoded NADH dehydrogenase 6): Mitochondrial DNA-associated Leigh syndrome (ORPHA:255210, occasional)
- MT-TK (mitochondrially encoded tRNA lysine): Mitochondrial DNA-associated Leigh syndrome (ORPHA:255210, occasional)
- MT-TL1 (mitochondrially encoded tRNA leucine 1 (UUA/G)): Mitochondrial DNA-associated Leigh syndrome (ORPHA:255210, occasional)
- MT-TV (mitochondrially encoded tRNA valine): Mitochondrial DNA-associated Leigh syndrome (ORPHA:255210, occasional)
- MT-TW (mitochondrially encoded tRNA tryptophan): Mitochondrial DNA-associated Leigh syndrome (ORPHA:255210, occasional)
- NDUFS4 (NADH:ubiquinone oxidoreductase subunit S4): mitochondrial complex I deficiency, nuclear type 1 (OMIM:252010)
- NHLRC1 (NHL repeat containing E3 ubiquitin protein ligase 1): Lafora disease (ORPHA:501, occasional)
- NHP2 (NHP2 ribonucleoprotein): Dyskeratosis congenita (ORPHA:1775, occasional)
- NOP10 (NOP10 ribonucleoprotein): Dyskeratosis congenita (ORPHA:1775, occasional)
- NPM1 (nucleophosmin 1): Dyskeratosis congenita (ORPHA:1775, occasional)
- NR1H4 (nuclear receptor subfamily 1 group H member 4): cholestasis, progressive familial intrahepatic, 5 (OMIM:617049, 4/4)
- NRAS (NRAS proto-oncogene, GTPase): Langerhans cell histiocytosis (ORPHA:389, very rare)
- OSTM1 (osteoclastogenesis associated transmembrane protein 1): autosomal recessive osteopetrosis 5 (OMIM:259720)
- OTC (ornithine transcarbamylase): Ornithine transcarbamylase deficiency (ORPHA:664, very frequent)
- P4HA2 (prolyl 4-hydroxylase subunit alpha 2): Giant cell arteritis (ORPHA:397, occasional)
- PARN (poly(A)-specific ribonuclease): Dyskeratosis congenita (ORPHA:1775, occasional)
- PCK1 (phosphoenolpyruvate carboxykinase 1): phosphoenolpyruvate carboxykinase deficiency, cytosolic (OMIM:261680, 1/1)
- PCK2 (phosphoenolpyruvate carboxykinase 2, mitochondrial): phosphoenolpyruvate carboxykinase deficiency, mitochondrial (OMIM:261650)
- PEX1 (peroxisomal biogenesis factor 1): Zellweger syndrome (ORPHA:912, very frequent)
- PEX10 (peroxisomal biogenesis factor 10): Zellweger syndrome (ORPHA:912, very frequent)
- PEX11B (peroxisomal biogenesis factor 11 beta): Zellweger syndrome (ORPHA:912, very frequent)
- PEX12 (peroxisomal biogenesis factor 12): Zellweger syndrome (ORPHA:912, very frequent)
- PEX13 (peroxisomal biogenesis factor 13): Zellweger syndrome (ORPHA:912, very frequent)
- PEX14 (peroxisomal biogenesis factor 14): Zellweger syndrome (ORPHA:912, very frequent)
- PEX16 (peroxisomal biogenesis factor 16): Zellweger syndrome (ORPHA:912, very frequent)
- PEX19 (peroxisomal biogenesis factor 19): peroxisome biogenesis disorder 12A (Zellweger) (OMIM:614886, 1/1); Zellweger syndrome (ORPHA:912, very frequent)
- PEX2 (peroxisomal biogenesis factor 2): Zellweger syndrome (ORPHA:912, very frequent)
- PEX26 (peroxisomal biogenesis factor 26): Zellweger syndrome (ORPHA:912, very frequent)
- PEX3 (peroxisomal biogenesis factor 3): Zellweger syndrome (ORPHA:912, very frequent)
- PEX5 (peroxisomal biogenesis factor 5): Zellweger syndrome (ORPHA:912, very frequent)
- PEX6 (peroxisomal biogenesis factor 6): Zellweger syndrome (ORPHA:912, very frequent)
- PIGA (phosphatidylinositol glycan anchor biosynthesis class A): multiple congenital anomalies-hypotonia-seizures syndrome 2 (OMIM:300868, 1/1); NEURODEVELOPMENTAL DISORDER WITH EPILEPSY AND HEMOCHROMATOSIS (OMIM:301072, 1/6)
- POLG (DNA polymerase gamma, catalytic subunit): mitochondrial DNA depletion syndrome 4a (OMIM:203700, 2/3)
- POT1 (protection of telomeres 1): pulmonary fibrosis and/or bone marrow failure syndrome, telomere-related, 8 (OMIM:620367, 1/1)
- POU2AF1 (POU class 2 homeobox associating factor 1): Primary biliary cholangitis (ORPHA:186, frequent)
- PSKH1 (protein serine kinase H1): cholestasis, progressive familial intrahepatic, 13 (OMIM:620962, 1/1)
- PTPN22 (protein tyrosine phosphatase non-receptor type 22): Giant cell arteritis (ORPHA:397, occasional)
- RBM10 (RNA binding motif protein 10): TARP syndrome (OMIM:311900, 1/2)
- RFC4 (replication factor C subunit 4): Morimoto-Ryu-Malicdan neuromuscular syndrome (OMIM:621010, 1/1)
- RTEL1 (regulator of telomere elongation helicase 1): Dyskeratosis congenita (ORPHA:1775, occasional)
- RYR1 (ryanodine receptor 1): Exercise-induced malignant hyperthermia (ORPHA:466650, very rare)
- SC5D (sterol-C5-desaturase): Lathosterolosis (ORPHA:46059, frequent)
- SCARB2 (scavenger receptor class B member 2): Gaucher disease type 1 (ORPHA:77259, very rare)
- SCYL1 (SCY1 like pseudokinase 1): acute infantile liver failure-cerebellar ataxia-peripheral sensory motor neuropathy syndrome (OMIM:616719)
- SERAC1 (serine active site containing 1): MEGDEL syndrome (ORPHA:352328, frequent)
- SH2D1A (SH2 domain containing 1A): X-linked lymphoproliferative disease due to SH2D1A deficiency (OMIM:308240, 1/6)
- SKIC3 (SKI3 subunit of superkiller complex): trichohepatoenteric syndrome 1 (OMIM:222470)
- SLC25A15 (solute carrier family 25 member 15): Hyperornithinemia-hyperammonemia-homocitrullinuria syndrome (ORPHA:415, very rare)
- SLC25A20 (solute carrier family 25 member 20): Carnitine-acylcarnitine translocase deficiency (ORPHA:159, occasional)
- SLC2A2 (solute carrier family 2 member 2): Fanconi-Bickel syndrome (ORPHA:2088, occasional)
- SLC7A7 (solute carrier family 7 member 7): Lysinuric protein intolerance (ORPHA:470, frequent)
- SMAD4 (SMAD family member 4): Hereditary hemorrhagic telangiectasia (ORPHA:774, occasional)
- SMPD1 (sphingomyelin phosphodiesterase 1): Chronic visceral acid sphingomyelinase deficiency (ORPHA:77293, very rare); Chronic neurovisceral acid sphingomyelinase deficiency (ORPHA:618891, very frequent)
- SPIB (Spi-B transcription factor): Primary biliary cholangitis (ORPHA:186, frequent)
- TERC (telomerase RNA component): Dyskeratosis congenita (ORPHA:1775, occasional)
- TERT (telomerase reverse transcriptase): Dyskeratosis congenita (ORPHA:1775, occasional)
- TFAM (transcription factor A, mitochondrial): mitochondrial DNA depletion syndrome 15 (hepatocerebral type) (OMIM:617156, 2/2)
- TINF2 (TERF1 interacting nuclear factor 2): Dyskeratosis congenita (ORPHA:1775, occasional)
- TJP2 (tight junction protein 2): cholestasis, progressive familial intrahepatic, 4 (OMIM:615878, 11/14)
- TNFSF15 (TNF superfamily member 15): Primary biliary cholangitis (ORPHA:186, frequent)
- TNPO3 (transportin 3): Primary biliary cholangitis (ORPHA:186, frequent)
- TYMS (thymidylate synthetase): Dyskeratosis congenita (ORPHA:1775, occasional)
- UBR1 (ubiquitin protein ligase E3 component n-recognin 1): Johanson-Blizzard syndrome (OMIM:243800, 1/1)
- USB1 (U6 snRNA biogenesis phosphodiesterase 1): Dyskeratosis congenita (ORPHA:1775, occasional)
- VMA22 (vacuolar ATPase assembly factor VMA22): CCDC115-CDG (OMIM:616828, 2/5)
- WRAP53 (WD repeat containing antisense to TP53): Dyskeratosis congenita (ORPHA:1775, occasional)
- XIAP (X-linked inhibitor of apoptosis): X-linked lymphoproliferative disease due to SH2D1A deficiency (OMIM:308240, 1/6); X-linked lymphoproliferative disease due to XIAP deficiency (ORPHA:538934, very rare)

Genes in whose patients this phenotype was looked for and not seen (2):
- DAP3 (death associated protein 3): Perrault syndrome 7 (OMIM:621101, 0/3)
- UGT1A1 (UDP glucuronosyltransferase family 1 member A1): Gilbert syndrome (OMIM:143500, 0/20)

Further genes annotated to more specific terms (33):
- MT-TT (mitochondrially encoded tRNA threonine)
- TRMU (tRNA mitochondrial 2-thiouridylase)
- NBAS (NBAS subunit of NRZ tethering complex)
- CC2D2A (coiled-coil and C2 domain containing 2A)
- NPC1 (NPC intracellular cholesterol transporter 1)
- IKZF1 (IKAROS family zinc finger 1)
- BMP6 (bone morphogenetic protein 6)
- HADHB (hydroxyacyl-CoA dehydrogenase trifunctional multienzyme complex subunit beta)
- ITCH (itchy E3 ubiquitin protein ligase)
- HFE (homeostatic iron regulator)
- MST1 (macrophage stimulating 1)
- INPP5E (inositol polyphosphate-5-phosphatase E)
- SP110 (SP110 nuclear body protein)
- HADHA (hydroxyacyl-CoA dehydrogenase trifunctional multienzyme complex subunit alpha)
- JAK2 (Janus kinase 2)
- CACNA1S (calcium voltage-gated channel subunit alpha1 S)
- ALDOB (aldolase, fructose-bisphosphate B)
- ZNFX1 (zinc finger NFX1-type containing 1)
- POLG2 (DNA polymerase gamma 2, accessory subunit)
- EIF2AK3 (eukaryotic translation initiation factor 2 alpha kinase 3)
- F5 (coagulation factor V)
- SEMA4D (semaphorin 4D)
- CYC1 (cytochrome c1)
- HADH (hydroxyacyl-CoA dehydrogenase)
- RPGRIP1L (RPGRIP1 like)
- TCF4 (transcription factor 4)
- TMEM67 (transmembrane protein 67)
- GPR35 (G protein-coupled receptor 35)
- CALR (calreticulin)
- RINT1 (RAD50 interactor 1)
- LARS1 (leucyl-tRNA synthetase 1)
- KRT18 (keratin 18)
- MEFV (MEFV innate immunity regulator, pyrin)
